# abnormal retina pigment epithelium morphology

Organism: Mus musculus
Source: Mouse Genome Informatics, Mammalian Phenotype annotations of single-gene genotypes

any structural anomaly in the epithelial layer of the retina composed of cells containing pigment granules

Genes whose perturbation gives this phenotype (105):
- Ccr2 (C-C motif chemokine receptor 2): Ccr2<tm1Mae>/Ccr2<tm1Mae> PMID:14566334
- Pax2 (paired box 2): Pax2<M1Bpb>/Pax2<+> PMID:20221250
- Dtnbp1 (dystrobrevin binding protein 1): Dtnbp1<sdy>/Dtnbp1<sdy> PMID:12923531
- Tlr4 (toll-like receptor 4): Tlr4<lps-del>/Tlr4<lps-del> PMID:18981228
- Cerkl (ceramide kinase-like): Cerkl<em1Gmar>/Cerkl<tm1.1Geno> PMID:32658961
- Gas1 (growth arrest specific 1): Gas1<tm1Fan>/Gas1<tm1Fan> PMID:11456441
- C1qtnf5 (C1q and tumor necrosis factor related protein 5): C1qtnf5<tm1.1Itl>/C1qtnf5<+> PMID:21349921
- Tbc1d32 (TBC1 domain family, member 32): Tbc1d32<bromi>/Tbc1d32<bromi> PMID:20159594
- Sod2 (superoxide dismutase 2, mitochondrial): Sod2<tm1Cje>/Sod2<tm1Cje> PMID:11527927
- Cln8 (CLN8 transmembrane ER and ERGIC protein): Cln8<mnd>/Cln8<mnd> PMID:8282051
- Cfh (complement component factor h): Cfh<tm1Mbo>/Cfh<tm1Mbo> PMID:17921253
- Bbs4 (Bardet-Biedl syndrome 4): Bbs4<Gt1Nk>/Bbs4<Gt1Nk> PMID:16794820
- Serpinc1 (serine (or cysteine) peptidase inhibitor, clade C (antithrombin), member 1): Serpinc1<tm1Dwr>/Serpinc1<tm1Dwr> PMID:14592998
- Abca4 (ATP-binding cassette, sub-family A member 4): Abca4<tm1Ght>/Abca4<tm1Ght> PMID:10412977; Abca4<tm1Ght>/Abca4<tm1Ght> PMID:18515570; Abca4<tm1.1Rsmy>/Abca4<tm1.1Rsmy> PMID:29145636
- Gt(ROSA)26Sor (gene trap ROSA 26, Philippe Soriano): Gt(ROSA)26Sor<tm1(SRF/VP16)Antu>/Gt(ROSA)26Sor<+> PMID:21552476; Gt(ROSA)26Sor<tm1(SRF/VP16)Antu>/Gt(ROSA)26Sor<tm1(SRF/VP16)Antu> PMID:21552476; Gt(ROSA)26Sor<tm1(H1/tetO-RNAi:Fxn)Dhg>/Gt(ROSA)26Sor<+> PMID:29257745
- Cdkn1b (cyclin dependent kinase inhibitor 1B): Cdkn1b<tm1Kin>/Cdkn1b<tm1Kin> PMID:8646779
- Ccl2 (C-C motif chemokine ligand 2): Ccl2<tm1Rol>/Ccl2<tm1Rol> PMID:14566334
- Mfrp (membrane frizzled-related protein): Mfrp<rdx>/Mfrp<rdx> PMID:21810984; Mfrp<rd6>/Mfrp<rd6> PMID:21810984
- Saxo6 (stabilizer of axonemal microtubules 6): Mdm1<m1J>/Mdm1<m1J> PMID:18805803
- Ldlr (low density lipoprotein receptor): Ldlr<tm1Her>/Ldlr<tm1Her> PMID:18172117
- Adamtsl4 (ADAMTS-like 4): Adamtsl4<tvrm267>/Adamtsl4<tvrm267> PMID:26405179
- Adam9 (ADAM metallopeptidase domain 9): Adam9<tm1Bbl>/Adam9<tm1Bbl> PMID:19409519
- conls: conls/conls
- Gnpat (glyceronephosphate O-acyltransferase): Gnpat<tm1Just>/Gnpat<tm1Just> PMID:12874108
- Pknox1 (Pbx/knotted 1 homeobox): Pknox1<Gt(OST71835)Lex>/Pknox1<Gt(OST71835)Lex> PMID:16847320
- Tfap2a (transcription factor AP-2, alpha): Tfap2a<tm1Will>/Tfap2a<tm1Will> PMID:9918694
- Supt20 (SPT20 SAGA complex component): Supt20<drey>/Supt20<drey> PMID:16751104
- Slc4a5 (solute carrier family 4, sodium bicarbonate cotransporter, member 5): Slc4a5<tvrm77>/Slc4a5<tvrm77> PMID:35216333
- Rs1 (retinoschisis (X-linked, juvenile) 1 (human)): Rs1<tmgc1>/Rs1<tmgc1>
- Cyp4v3 (cytochrome P450, family 4, subfamily v, polypeptide 3): Cyp4v3<em1Xsu>/Cyp4v3<em1Xsu> PMID:35230417
- Crb1 (crumbs family member 1, photoreceptor morphogenesis associated): Crb1<rd8>/Crb1<rd8> PMID:22447858; Crb1<rd8>/Crb1<rd8> PMID:30372741
- Atf6 (activating transcription factor 6): Atf6<tm1.1Rjk>/Atf6<tm1.1Rjk> PMID:26029869
- Pax6 (paired box 6): Pax6<Sey>/Pax6<+> PMID:4972360; Pax6<Sey-Dey>/Pax6<+> PMID:103464
- Prom1 (prominin 1): Prom1<tm1Pec>/Prom1<tm1Pec> PMID:19228982
- Prcd (photoreceptor disc component): Prcd<tm1Vya>/Prcd<tm1Vya> PMID:31189593
- Tub (TUB bipartite transcription factor): Tub<tub>/Tub<tub> PMID:7479945
- Vsx2 (visual system homeobox 2): Vsx2<tm1.1Itl>/Vsx2<tm1.1Itl> PMID:23028343; Vsx2<tm1.1Eml>/Vsx2<tm1.1Eml> PMID:23028343; Vsx2<or-J>/Vsx2<or-J> PMID:23028343
- Prpf8 (pre-mRNA processing factor 8): Prpf8<tm1.1Eap>/Prpf8<tm1.1Eap> PMID:20811066; Prpf8<tm1.1Eap>/Prpf8<+> PMID:20811066
- Mfsd2a (MFSD2 lysolipid transporter A, lysophospholipid): Mfsd2a<tm1Dls>/Mfsd2a<tm1Dls> PMID:27008858
- Cep290 (centrosomal protein 290): Cep290<rd16>/Cep290<rd16> PMID:16632484
- Bmp7 (bone morphogenetic protein 7): Bmp7<Tg(BCL2)114Cro>/Bmp7<Tg(BCL2)114Cro> PMID:9013703
- Smoc1 (SPARC related modular calcium binding 1): Smoc1<Tn(sb-lacZ,GFP)IR3.PV384Jtak>/Smoc1<Tn(sb-lacZ,GFP)IR3.PV384Jtak> PMID:21194678; Smoc1<tm1a(EUCOMM)Wtsi>/Smoc1<tm1a(EUCOMM)Wtsi> PMID:21750680
- Prpf31 (pre-mRNA processing factor 31): Prpf31<tm1.1Bha>/Prpf31<+> PMID:20811066
- Tulp1 (TUB like protein 1): Tulp1<tm1Pjn>/Tulp1<tm1Pjn> PMID:10607826
- Otx2 (orthodenticle homeobox 2): Otx2<tm12.1Asim>/Otx2<tm12.1Asim> PMID:24234651
- Vps33a (VPS33A CORVET/HOPS core subunit): Vps33a<bf>/Vps33a<bf> PMID:9585243
- gpg4: gpg4/gpg4 PMID:19235720
- Apoe (apolipoprotein E): Apoe<tm1(APOE*2)Mae>/Apoe<tm1(APOE*2)Mae> PMID:16079201; Apoe<tm3(APOE*4)Mae>/Apoe<tm3(APOE*4)Mae> PMID:16079201; Apoe<tm2(APOE*3)Mae>/Apoe<tm2(APOE*3)Mae> PMID:16079201
- Best1 (bestrophin 1): Best1<tm1.1Amar>/Best1<tm1.1Amar> PMID:20053664; Best1<tm1.1Amar>/Best1<+> PMID:20053664
- Rpe65 (retinal pigment epithelium 65): Rpe65<tm1Tmr>/Rpe65<tm1Tmr> PMID:17933883; Rpe65<tm1Lrcb>/Rpe65<tm1Lrcb> PMID:17933883
- Bloc1s5 (biogenesis of lysosomal organelles complex-1, subunit 5, muted): Bloc1s5<mu>/Bloc1s5<mu> PMID:1912584
- Prpf3 (pre-mRNA processing factor 3): Prpf3<tm1.1Eap>/Prpf3<tm1.1Eap> PMID:20811066; Prpf3<tm1.1Eap>/Prpf3<+> PMID:20811066
- tmgc29: tmgc29/tmgc29
- Phactr4 (phosphatase and actin regulator 4): Phactr4<humdy>/Phactr4<humdy> PMID:17609112
- Rbp4 (retinol binding protein 4, plasma): Rbp4<tm2Zhel>/Rbp4<tm2Zhel> PMID:26974396
- Msi1 (musashi RNA-binding protein 1): Msi1<tm1Okn>/Msi1<tm1Okn> PMID:18662689
- Pdgfb (platelet derived growth factor subunit B): Pdgfb<tm3.1Cbet>/Pdgfb<tm3.1Cbet> PMID:12897053
- Vldlr (very low density lipoprotein receptor): Vldlr<tm1Her>/Vldlr<tm1Her> PMID:17562991; Vldlr<m1Btlr>/Vldlr<m1Btlr> PMID:21757581
- Gpr143 (G protein-coupled receptor 143): Gpr143<tm1Inc>/Y PMID:11092754
- Rbp1 (retinol binding protein 1, cellular): Rbp1<tm1Ipc>/Rbp1<tm1Ipc> PMID:10487743
- tmgc25: tmgc25/tmgc25
- Ap3d1 (adaptor-related protein complex 3, delta 1 subunit): Ap3d1<mh>/Ap3d1<mh> PMID:1912584
- Cd46 (CD46 antigen, complement regulatory protein): Cd46<tm1Atk>/Cd46<tm1Atk> PMID:27295359
- Hps4 (HPS4, biogenesis of lysosomal organelles complex 3 subunit 2): Hps4<le>/Hps4<le> PMID:11836498
- Timp3 (tissue inhibitor of metalloproteinase 3): Timp3<tm1Web>/Timp3<+> PMID:12147610; Timp3<tm1Web>/Timp3<tm1Web> PMID:12147610
- Unc119 (unc-119 lipid binding chaperone): Unc119<tm1Gina>/Unc119<tm1Gina> PMID:17174953
- Naglu (alpha-N-acetylglucosaminidase (Sanfilippo disease IIIB)): Naglu<tm1Efn>/Naglu<tm1Efn> PMID:17712420
- Mab21l1 (mab-21-like 1): Mab21l1<tm1Nao>/Mab21l1<tm1Nao> PMID:12642482
- Chm (CHM Rab escort protein): Chm<tm1.3Seab>/Chm<+> PMID:16410831
- Clcn7 (chloride channel, voltage-sensitive 7): Clcn7<tm1.1Lex>/Clcn7<tm1.1Lex> PMID:20448277
- Mertk (MER proto-oncogene tyrosine kinase): Mertk<tm1Grl>/Mertk<tm1Grl> PMID:16901715; Mertk<tm1Gkm>/Mertk<tm1Gkm> PMID:12556419
- Ctnna1 (catenin alpha 1): Ctnna1<Tvrm5>/Ctnna1<Tvrm5> PMID:26691986; Ctnna1<Tvrm5>/Ctnna1<+> PMID:26691986
- Stra6 (stimulated by retinoic acid gene 6): Stra6<tm1Nbg>/Stra6<tm1Nbg> PMID:23839944; Stra6<tm1.1Jvli>/Stra6<tm1.1Jvli> PMID:24852372
- gpg2: gpg2/gpg2 PMID:19235720
- Cngb1 (cyclic nucleotide gated channel beta 1): Cngb1<m1Btlr>/Cngb1<m1Btlr>
- Oat (ornithine aminotransferase): Oat<tm1Dva>/Oat<tm1Dva> PMID:7550347; Oat<tm1Dva>/Oat<tm1Dva> PMID:10655512
- Slc24a5 (solute carrier family 24, member 5): Slc24a5<tm1Lex>/Slc24a5<tm1Lex> PMID:18424845
- Abcb5 (ATP-binding cassette, sub-family B member 5): Abcb5<tm1.2Nyf>/Abcb5<tm1.2Nyf> PMID:25030174
- Hps5 (HPS5, biogenesis of lysosomal organelles complex 2 subunit 2): Hps5<ru2>/Hps5<ru2> PMID:12548288
- Hs2st1 (heparan sulfate 2-O-sulfotransferase 1): Hs2st1<Gt(pGT1.8TM)ST125Nimr>/Hs2st1<Gt(pGT1.8TM)ST125Nimr> PMID:9637690
- Pcare (photoreceptor cilium actin regulator): Pcare<tm1Kpal>/Pcare<tm1Kpal> PMID:25616964
- Prph2 (peripherin 2): Prph2<Rd2>/Prph2<Rd2> PMID:3830736; Prph2<Rd2>/Prph2<+> PMID:3830736; Prph2<tm1Nmc>/Prph2<+> PMID:11978760; 1 more
- Myo7a (myosin VIIA): Myo7a<polka>/Myo7a<polka> PMID:20016096
- tmgc22: tmgc22/tmgc22
- Nrl (neural retina leucine zipper gene): Nrl<tm1Asw>/Nrl<tm1Asw> PMID:21659555
- Mitf (melanogenesis associated transcription factor): Mitf<Mi>/Mitf<Mi> PMID:4963367; Mitf<Mi-b>/Mitf<Mi-b> PMID:8947051; Mitf<mi-vit>/Mitf<mi-vit> PMID:8631625; 2 more
- Atp8a2 (ATPase, aminophospholipid transporter-like, class I, type 8A, member 2): Atp8a2<tm1Rsmy>/Atp8a2<tm1Rsmy> PMID:24413176
- tmgc23: tmgc23/tmgc23
- Lyst (lysosomal trafficking regulator): Lyst<bg-grey>/Lyst<bg-grey> PMID:16518687
- Elovl4 (ELOVL fatty acid elongase 4): Elovl4<tm1Rayy>/Elovl4<+> PMID:17003453; Elovl4<tm1Wked>/Elovl4<+> PMID:17356513
- Casp3 (caspase 3): Casp3<tm1Flv>/Casp3<tm1Flv> PMID:14985318
- Ppargc1a (peroxisome proliferative activated receptor, gamma, coactivator 1 alpha): Ppargc1a<tm1Brsp>/Ppargc1a<+> PMID:29925537
- Mab21l2 (mab-21-like 2): Mab21l2<tm1Nao>/Mab21l2<tm1Nao> PMID:15385160
- gpg3: gpg3/gpg3 PMID:19235720
- Map3k1 (mitogen-activated protein kinase kinase kinase 1): Map3k1<tm1Yxia>/Map3k1<tm1Yxia> PMID:21862560
- Sema4a (sema domain, immunoglobulin domain (Ig), transmembrane domain (TM) and short cytoplasmic domain, (semaphorin) 4A): Sema4a<Gt(OST393408)Lex>/Sema4a<Gt(OST393408)Lex> PMID:15277503; Sema4a<tm3.1Akum>/Sema4a<tm3.1Akum> PMID:23360997
- Ppt2 (palmitoyl-protein thioesterase 2): Ppt2<tm1Hof>/Ppt2<tm1Hof> PMID:14528005
- Cdk20 (cyclin dependent kinase 20): Cdk20<tm1.1Jegg>/Cdk20<tm1.1Jegg> PMID:28817564
- Rho (rhodopsin): Rho<Tvrm4>/Rho<+> PMID:20207741; Rho<Tvrm334>/Rho<+> PMID:28859131
- Msx2 (msh homeobox 2): Msx2<tm1Rilm>/Msx2<tm1Rilm> PMID:22503753
- Clcn2 (chloride channel, voltage-sensitive 2): Clcn2<nmf240>/Clcn2<nmf240> PMID:20071672; Clcn2<nmf289>/Clcn2<nmf289> PMID:28859131
- Lrp5 (low density lipoprotein receptor-related protein 5): Lrp5<tm1Dgen>/Lrp5<tm1Dgen>
- Slc38a8 (solute carrier family 38, member 8): Slc38a8<em1Lmon>/Slc38a8<em1Lmon> PMID:37862028; Slc38a8<em1Lmon>/Slc38a8<+> PMID:37862028
- Efemp1 (epidermal growth factor-containing fibulin-like extracellular matrix protein 1): Efemp1<tm1Lmar>/Efemp1<tm1Lmar> PMID:17664227; Efemp1<tm1Lmar>/Efemp1<+> PMID:17664227; Efemp1<tm1Eap>/Efemp1<tm1Eap> PMID:17666404
- Ube3d (ubiquitin protein ligase E3D): Ube3d<em1Xxl>/Ube3d<+> PMID:25872646

Further genes annotated to more specific terms (36):
Alms1, Arhgap25, Arhgap35, Bace2, Bloc1s4, Crx, Csnk2a1, Ctns, Dapl1, Dcc, Dct, Fam151b, Fat1, Hbs1l, Hps3, Kitl, Kxd1, Lca5, Lmo7, Med1, Ndp, Nmnat1, Nphp4, Pdgfc, Pmel,
Porcn, Prkcq, Rab28, Rgsc1755, Rpgr, Serpinf1, Slc9a8, Tmem135, Tmem161b, Tpcn2, Trappc6a

Identifier: MP:0005201
Synonyms: abnormal pigmented retinal epithelium morphology; abnormal retinal pigment epithelium morphology; abnormal RPE morphology
Parent terms: is a abnormal eye pigmentation; is a abnormal retina layer morphology
Child terms with annotated genes: abnormal retina pigmentation (48); retina pigment epithelium atrophy (10); retina pigment epithelium hyperplasia (5)
